# ceramide glucosyltransferase activity

Organism: Mus musculus
Source: Gene Ontology annotations
Aspect: molecular function
Evidence codes: IBA biological aspect of ancestor; IEA electronic annotation; IMP mutant phenotype; ISO sequence orthology; TAS traceable author statement

Catalysis of the reaction: an N-acylsphing-4-enine + UDP-alpha-D-glucose = a beta-D-glucosyl-(1<->1')-N-acylsphing-4-enine + H+ + UDP.

Genes annotated directly (2):
- Ugcg (UDP-glucose ceramide glucosyltransferase): enables, IMP PMID:10430909; IEA; IBA; ISO
- Ugt8a (UDP galactosyltransferase 8A): enables, TAS PMID:11917099

Identifier: GO:0008120
Parent terms: is a UDP-glucosyltransferase activity
